SCFD2
Homo sapiens, Enrichr library BioPlex 2017

Set type: proteins that physically interact with the named protein or belong to its complex
Resource: http://bioplex.hms.harvard.edu/

Genes (12):
BNIP1 C19orf25 NAPG NBAS RINT1 SEC22B SIRT2 STX12 STX18 USE1 VAMP4 ZW10
